# GOBP_VASCULAR_ASSOCIATED_SMOOTH_MUSCLE_CONTRACTION

Organism: Mus musculus
Source: MSigDB 2026.2.Mm, GO biological process

vascular associated smooth muscle contraction

Members (36):
- Bbs2 (Bardet-Biedl syndrome 2)
- Htr2a (5-hydroxytryptamine (serotonin) receptor 2A)
- Myl9 (myosin, light polypeptide 9, regulatory)
- Edn2 (endothelin 2)
- Grip2 (glutamate receptor interacting protein 2)
- Rhoa (ras homolog family member A)
- Scnn1b (sodium channel, nonvoltage-gated 1 beta)
- Edn1 (endothelin 1)
- Zdhhc21 (zinc finger, DHHC domain containing 21)
- Ednra (endothelin receptor type A)
- Acta2 (actin alpha 2, smooth muscle, aorta)
- Dock4 (dedicator of cytokinesis 4)
- Rap1gds1 (RAP1, GTP-GDP dissociation stimulator 1)
- Ednrb (endothelin receptor type B)
- P2rx1 (purinergic receptor P2X, ligand-gated ion channel, 1)
- Smpd3 (sphingomyelin phosphodiesterase 3, neutral)
- C3 (complement component 3)
- Slc8a1 (solute carrier family 8 (sodium/calcium exchanger), member 1)
- Oxgr1 (oxoglutarate (alpha-ketoglutarate) receptor 1)
- Chrm3 (cholinergic receptor, muscarinic 3, cardiac)
- Agt (angiotensinogen)
- Mkks (McKusick-Kaufman syndrome)
- Cacna1g (calcium channel, voltage-dependent, T type, alpha 1G subunit)
- Stub1 (STIP1 homology and U-Box containing protein 1)
- Atp2b1 (ATPase, Ca++ transporting, plasma membrane 1)
- Dock5 (dedicator of cytokinesis 5)
- Comp (cartilage oligomeric matrix protein)
- Arhgap42 (Rho GTPase activating protein 42)
- Htr7 (5-hydroxytryptamine (serotonin) receptor 7)
- Calhm5 (calcium homeostasis modulator family member 5)
- Mylk (myosin, light polypeptide kinase)
- Fam3a (FAM3 metabolism regulating signaling molecule A)
- Cd38 (CD38 antigen)
- Map2k1 (mitogen-activated protein kinase kinase 1)
- Adra2b (adrenergic receptor, alpha 2b)
- Edn3 (endothelin 3)

Exact source: GO:0014829
